positive regulation of potassium ion transport
Sus scrofa, Gene Ontology annotations

Any process that activates or increases the frequency, rate or extent of the directed movement of potassium ions (K+) into, out of or within a cell, or between cells, by means of some agent such as a transporter or pore.

Identifier: GO:0043268
Synonyms: positive regulation of K+ transport; positive regulation of potassium transport; up regulation of potassium ion transport; up-regulation of potassium ion transport; upregulation of potassium ion transport
Parent terms: is a regulation of potassium ion transport; is a positive regulation of monoatomic ion transport
Regulates: positively regulates potassium ion transport
Child terms with annotated genes: positive regulation of potassium ion transmembrane transport (13)
Aspect: biological process
Evidence codes: IDA direct assay; IEA electronic annotation

Genes annotated directly (3):
- TREM2 (triggering receptor expressed on myeloid cells 2): involved in, IEA
- ADRA2A (adrenoceptor alpha 2A): involved in, IDA PMID:1354394
- KIF5B (kinesin family member 5B): involved in, IEA

Further genes annotated to more specific terms (13):
- KCNH2 (potassium voltage-gated channel subfamily H member 2)
- WNK3 (WNK lysine deficient protein kinase 3)
- AMIGO1 (adhesion molecule with Ig like domain 1)
- ATP1B1 (ATPase Na+/K+ transporting subunit beta 1)
- KCNE1 (potassium voltage-gated channel subfamily E regulatory subunit 1)
- WNK1 (WNK lysine deficient protein kinase 1)
- KCNQ1 (potassium voltage-gated channel subfamily Q member 1)
- WNK4 (WNK lysine deficient protein kinase 4)
- ATP1B2 (ATPase Na+/K+ transporting subunit beta 2)
- AKAP6 (A-kinase anchoring protein 6)
- WNK2 (WNK lysine deficient protein kinase 2)
- KCNE5 (potassium voltage-gated channel subfamily E regulatory subunit 5)
- NPPA (natriuretic peptide A)
